# TG(15:0/20:0/24:1(15Z))

Organism: Homo sapiens
Source: Harmonizome dataset HMDB Metabolites of Enzymes
Set type: metabolite
Association: protein-metabolite associations by manual literature curation
Measurement: association by literature curation

Genes (34):
APOA1, APOA4, APOA5, APOB, APOC3, APOE, CD36, CEL, CES1, CETP, CPT1A, CPT1B, CPT2, DGAT1, DGAT2, LIPA, LIPC, LIPE, LIPF, LIPG, LPL, MGLL, MOGAT1, MOGAT2, MOGAT3,
MTTP, P4HB, PLB1, PNLIP, PNLIPRP1, PNLIPRP2, PNPLA3, PNPLA4, SLC27A1

Link: http://www.hmdb.ca/metabolites/HMDB43089
